granulomatous hepatitis
Homo sapiens, Harmonizome dataset DISEASES Text-mining Gene-Disease Association Evidence Scores

Set type: disease
Association: gene-disease associations from automated text-mining of biomedical literature
Measurement: association by text-mining

Genes (21):
ALPG, ALPP, ALPL, B3GAT2, MCRIP2, SORD, UGT1A3, UGT1A10, UGT1A8, UGT1A5, UGT1A4, ACTA1, UGT1A7, UGT1A9, IFNA2, SH2D1A, CD79A, GGT1, SERPINA1, UGT1A1, GOT1
